# RNA processing (GO:0006396)

Organism: Homo sapiens
Source: miEAA, GO Annotations indirect mature

microRNAs (1034):
hsa-miR-548d-3p, hsa-miR-6768-3p, hsa-miR-3689b-3p, hsa-miR-6792-5p, hsa-miR-1185-1-3p, hsa-miR-362-3p, hsa-miR-150-5p, hsa-miR-4537, hsa-miR-6781-5p, hsa-miR-5692b, hsa-miR-139-5p, hsa-miR-6762-3p, hsa-miR-539-5p, hsa-miR-619-5p, hsa-miR-3198, hsa-miR-3170, hsa-miR-1914-3p, hsa-miR-17-3p, hsa-miR-3529-5p, hsa-miR-329-5p, hsa-miR-671-5p, hsa-miR-93-5p, hsa-miR-218-5p, hsa-miR-3178, hsa-miR-5681a,
hsa-miR-1324, hsa-miR-4779, hsa-miR-6769b-5p, hsa-miR-1273h-5p, hsa-miR-497-3p, hsa-miR-874-3p, hsa-miR-4722-5p, hsa-miR-16-1-3p, hsa-miR-219b-5p, hsa-miR-5689, hsa-miR-7159-3p, hsa-miR-4708-5p, hsa-miR-4535, hsa-miR-4709-3p, hsa-miR-1260b, hsa-miR-191-5p, hsa-miR-642b-3p, hsa-miR-450a-2-3p, hsa-miR-4483, hsa-miR-548an, hsa-miR-20a-5p, hsa-miR-5007-3p, hsa-miR-615-3p, hsa-miR-4786-5p, hsa-miR-4778-5p,
hsa-miR-3611, hsa-miR-4793-3p, hsa-miR-9-3p, hsa-miR-449b-3p, hsa-miR-6748-5p, hsa-miR-6731-5p, hsa-miR-4666a-5p, hsa-miR-500b-3p, hsa-miR-6782-3p, hsa-miR-4717-3p, hsa-miR-5579-5p, hsa-miR-6514-5p, hsa-miR-6086, hsa-miR-181b-2-3p, hsa-miR-30c-2-3p, hsa-miR-7109-3p, hsa-miR-3678-3p, hsa-miR-371b-5p, hsa-miR-3662, hsa-miR-3681-5p, hsa-miR-1245b-3p, hsa-miR-3679-3p, hsa-miR-6722-3p, hsa-miR-6505-3p, hsa-miR-340-3p,
hsa-miR-26b-5p, hsa-miR-875-3p, hsa-miR-320b, hsa-miR-3978, hsa-miR-124-5p, hsa-miR-4276, hsa-miR-625-5p, hsa-miR-5692a, hsa-miR-548a-3p, hsa-miR-383-5p, hsa-miR-4632-5p, hsa-miR-3127-3p, hsa-miR-6879-5p, hsa-miR-1972, hsa-miR-548az-3p, hsa-miR-6727-3p, hsa-miR-377-5p, hsa-miR-3202, hsa-miR-4272, hsa-miR-548av-3p, hsa-miR-6877-3p, hsa-miR-4477a, hsa-miR-6881-3p, hsa-miR-1910-3p, hsa-miR-548d-5p,
hsa-miR-505-5p, hsa-miR-8485, hsa-miR-6077, hsa-miR-5580-3p, hsa-miR-4740-3p, hsa-miR-4296, hsa-miR-4267, hsa-miR-32-5p, hsa-miR-425-3p, hsa-miR-4666b, hsa-miR-374b-5p, hsa-miR-6070, hsa-miR-646, hsa-miR-450b-5p, hsa-miR-6883-3p, hsa-miR-4649-3p, hsa-miR-5011-3p, hsa-miR-3672, hsa-miR-7111-3p, hsa-miR-4302, hsa-miR-375-3p, hsa-miR-3165, hsa-miR-2681-5p, hsa-miR-1257, hsa-miR-4659b-3p,
hsa-miR-2053, hsa-miR-449c-5p, hsa-miR-6076, hsa-miR-6833-3p, hsa-miR-548ah-3p, hsa-miR-30d-3p, hsa-miR-490-3p, hsa-miR-302a-5p, hsa-miR-8068, hsa-miR-222-3p, hsa-miR-488-5p, hsa-miR-6791-3p, hsa-miR-6884-5p, hsa-miR-548ad-5p, hsa-miR-206, hsa-miR-365a-3p, hsa-miR-6849-5p, hsa-miR-649, hsa-miR-6512-3p, hsa-miR-548f-5p, hsa-miR-670-3p, hsa-miR-548g-3p, hsa-miR-186-5p, hsa-miR-1203, hsa-miR-27b-3p,
hsa-miR-1247-5p, hsa-miR-548x-5p, hsa-let-7f-5p, hsa-miR-3123, hsa-miR-641, hsa-miR-6776-5p, hsa-miR-4271, hsa-miR-1229-3p, hsa-miR-7856-5p, hsa-miR-10b-5p, hsa-miR-324-5p, hsa-miR-4429, hsa-miR-30c-5p, hsa-miR-3680-3p, hsa-miR-144-3p, hsa-miR-640, hsa-miR-4659a-3p, hsa-miR-4697-3p, hsa-miR-3121-3p, hsa-miR-4423-3p, hsa-miR-30a-3p, hsa-miR-3919, hsa-miR-431-5p, hsa-miR-149-5p, hsa-miR-1915-3p,
hsa-miR-6873-3p, hsa-miR-6771-3p, hsa-miR-6810-5p, hsa-miR-1281, hsa-miR-5194, hsa-miR-548aq-3p, hsa-miR-3692-3p, hsa-miR-550a-3-5p, hsa-miR-92a-1-5p, hsa-miR-498-5p, hsa-miR-597-3p, hsa-miR-196a-3p, hsa-miR-548c-3p, hsa-miR-8082, hsa-miR-4769-5p, hsa-miR-6842-3p, hsa-miR-557, hsa-miR-101-5p, hsa-miR-4534, hsa-miR-4693-3p, hsa-miR-302b-3p, hsa-miR-4536-3p, hsa-miR-1238-3p, hsa-miR-1271-5p, hsa-miR-4794,
hsa-miR-3167, hsa-miR-3150b-3p, hsa-miR-516b-3p, hsa-miR-4663, hsa-miR-5692c, hsa-miR-17-5p, hsa-miR-4448, hsa-miR-4755-5p, hsa-miR-3200-5p, hsa-miR-4726-3p, hsa-miR-20b-5p, hsa-miR-519b-3p, hsa-miR-383-3p, hsa-miR-4797-5p, hsa-miR-520d-3p, hsa-miR-493-3p, hsa-miR-513c-5p, hsa-miR-4776-3p, hsa-miR-151a-3p, hsa-miR-3133, hsa-miR-143-3p, hsa-miR-563, hsa-miR-3941, hsa-miR-3689c, hsa-miR-124-3p,
hsa-miR-5000-5p, hsa-miR-182-5p, hsa-miR-4795-3p, hsa-miR-4765, hsa-miR-15a-5p, hsa-miR-7162-5p, hsa-miR-485-3p, hsa-miR-409-3p, hsa-miR-7843-5p, hsa-miR-3661, hsa-miR-576-3p, hsa-miR-329-3p, hsa-miR-8071, hsa-miR-6809-3p, hsa-miR-6811-3p, hsa-miR-6833-5p, hsa-miR-3924, hsa-miR-4478, hsa-miR-378g, hsa-miR-6840-3p, hsa-miR-3929, hsa-miR-6770-5p, hsa-miR-432-3p, hsa-miR-3146, hsa-miR-527,
hsa-miR-4456, hsa-miR-2681-3p, hsa-miR-1253, hsa-miR-502-3p, hsa-miR-8085, hsa-miR-6735-5p, hsa-miR-6827-3p, hsa-miR-548aj-3p, hsa-miR-4713-5p, hsa-miR-519d-3p, hsa-miR-6758-5p, hsa-miR-517a-3p, hsa-miR-548ab, hsa-miR-518a-5p, hsa-miR-6874-5p, hsa-miR-4761-3p, hsa-miR-548aj-5p, hsa-miR-938, hsa-miR-4284, hsa-miR-600, hsa-miR-6741-3p, hsa-miR-106b-3p, hsa-miR-378c, hsa-miR-889-5p, hsa-miR-3619-5p,
hsa-miR-6728-5p, hsa-miR-512-3p, hsa-miR-3945, hsa-miR-873-5p, hsa-miR-1206, hsa-miR-5011-5p, hsa-miR-606, hsa-miR-6736-3p, hsa-miR-4471, hsa-miR-4480, hsa-miR-942-5p, hsa-miR-501-3p, hsa-miR-608, hsa-miR-6890-5p, hsa-miR-363-5p, hsa-miR-1286, hsa-miR-4648, hsa-miR-6720-5p, hsa-miR-1277-5p, hsa-miR-4698, hsa-miR-6854-3p, hsa-miR-548b-3p, hsa-miR-4451, hsa-miR-4507, hsa-miR-587,
hsa-miR-4795-5p, hsa-miR-558, hsa-miR-6808-5p, hsa-miR-7850-5p, hsa-miR-655-5p, hsa-miR-100-3p, hsa-miR-1249-3p, hsa-miR-548e-3p, hsa-miR-296-3p, hsa-miR-4756-3p, hsa-miR-4778-3p, hsa-miR-22-3p, hsa-miR-421, hsa-miR-92b-3p, hsa-miR-4464, hsa-miR-548am-3p, hsa-miR-524-5p, hsa-miR-548j-5p, hsa-miR-486-3p, hsa-let-7b-3p, hsa-miR-3115, hsa-miR-4755-3p, hsa-miR-4481, hsa-miR-98-3p, hsa-miR-3188,
hsa-miR-6771-5p, hsa-miR-302e, hsa-miR-5196-5p, hsa-miR-6829-3p, hsa-miR-2355-5p, hsa-miR-2467-3p, hsa-miR-181c-5p, hsa-miR-186-3p, hsa-miR-181d-5p, hsa-miR-214-5p, hsa-miR-4309, hsa-miR-4695-3p, hsa-miR-4252, hsa-miR-3666, hsa-miR-374a-3p, hsa-miR-6782-5p, hsa-miR-584-3p, hsa-miR-4729, hsa-miR-6768-5p, hsa-miR-642a-3p, hsa-miR-5010-3p, hsa-miR-3613-3p, hsa-miR-198, hsa-miR-5586-3p, hsa-miR-365b-3p,
hsa-miR-34b-5p, hsa-miR-7156-3p, hsa-miR-548h-5p, hsa-miR-764, hsa-miR-4796-3p, hsa-miR-3925-5p, hsa-miR-423-5p, hsa-miR-6511a-5p, hsa-miR-759, hsa-miR-525-3p, hsa-miR-499b-5p, hsa-miR-491-3p, hsa-miR-5590-3p, hsa-miR-1276, hsa-miR-4802-5p, hsa-miR-519a-3p, hsa-miR-7158-3p, hsa-miR-6511b-3p, hsa-miR-520h, hsa-miR-6733-3p, hsa-miR-224-5p, hsa-miR-3190-5p, hsa-miR-2467-5p, hsa-miR-4772-5p, hsa-miR-6823-5p,
hsa-miR-7106-5p, hsa-miR-6736-5p, hsa-miR-769-3p, hsa-miR-1236-3p, hsa-miR-586, hsa-miR-935, hsa-miR-18a-3p, hsa-miR-371a-5p, hsa-miR-4758-5p, hsa-miR-7-5p, hsa-miR-6798-5p, hsa-miR-6747-3p, hsa-miR-7705, hsa-miR-3119, hsa-miR-6766-5p, hsa-miR-125a-3p, hsa-miR-380-5p, hsa-miR-6893-5p, hsa-miR-1247-3p, hsa-let-7i-3p, hsa-miR-6883-5p, hsa-miR-6756-3p, hsa-miR-325, hsa-miR-766-3p, hsa-miR-516a-3p,
hsa-miR-450b-3p, hsa-miR-6778-3p, hsa-miR-6767-3p, hsa-miR-4789-3p, hsa-miR-4536-5p, hsa-miR-3124-3p, hsa-miR-802, hsa-miR-766-5p, hsa-miR-548o-5p, hsa-miR-155-5p, hsa-miR-590-3p, hsa-let-7c-3p, hsa-miR-1295a, hsa-miR-6504-5p, hsa-miR-4266, hsa-miR-302a-3p, hsa-miR-876-5p, hsa-miR-664b-3p, hsa-miR-4277, hsa-miR-548bb-5p, hsa-miR-620, hsa-miR-6747-5p, hsa-miR-488-3p, hsa-miR-548aa, hsa-miR-6890-3p,
hsa-miR-361-3p, hsa-miR-885-5p, hsa-miR-4711-3p, hsa-miR-382-5p, hsa-miR-6882-3p, hsa-miR-3173-5p, hsa-miR-6499-5p, hsa-miR-363-3p, hsa-miR-6742-5p, hsa-miR-6783-5p, hsa-miR-4502, hsa-miR-193b-5p, hsa-miR-216a-3p, hsa-miR-6886-3p, hsa-miR-106b-5p, hsa-miR-450a-1-3p, hsa-miR-6894-5p, hsa-miR-6866-3p, hsa-miR-1271-3p, hsa-miR-4452, hsa-miR-4265, hsa-miR-4731-5p, hsa-miR-3199, hsa-miR-526b-3p, hsa-miR-4674,
hsa-miR-221-3p, hsa-miR-888-5p, hsa-miR-6504-3p, hsa-miR-4668-5p, hsa-miR-6867-3p, hsa-miR-128-3p, hsa-miR-4690-3p, hsa-miR-3613-5p, hsa-miR-888-3p, hsa-miR-4745-5p, hsa-miR-6764-5p, hsa-miR-8077, hsa-miR-6856-5p, hsa-miR-125a-5p, hsa-miR-7155-5p, hsa-miR-548am-5p, hsa-miR-4784, hsa-miR-5582-3p, hsa-miR-573, hsa-miR-6788-5p, hsa-miR-651-3p, hsa-miR-589-5p, hsa-miR-7154-3p, hsa-miR-23b-3p, hsa-miR-3161,
hsa-miR-4748, hsa-miR-6862-3p, hsa-miR-1248, hsa-miR-548s, hsa-miR-5193, hsa-miR-367-3p, hsa-miR-6832-5p, hsa-miR-6819-3p, hsa-miR-548i, hsa-miR-4662a-5p, hsa-miR-4421, hsa-miR-517c-3p, hsa-miR-7151-3p, hsa-miR-6871-5p, hsa-miR-6515-3p, hsa-miR-891a-3p, hsa-miR-3689a-3p, hsa-miR-6784-3p, hsa-miR-320e, hsa-miR-129-5p, hsa-miR-3973, hsa-miR-1913, hsa-miR-548ac, hsa-miR-4258, hsa-miR-6730-3p,
hsa-miR-4753-5p, hsa-miR-19b-3p, hsa-miR-371b-3p, hsa-miR-501-5p, hsa-miR-4485-5p, hsa-miR-495-5p, hsa-miR-6750-3p, hsa-miR-5585-3p, hsa-miR-642a-5p, hsa-miR-3148, hsa-miR-494-3p, hsa-miR-3609, hsa-miR-5585-5p, hsa-miR-1285-3p, hsa-miR-887-5p, hsa-miR-507, hsa-miR-3605-5p, hsa-miR-548ae-5p, hsa-miR-6855-5p, hsa-miR-508-5p, hsa-miR-6780a-3p, hsa-miR-3652, hsa-miR-1266-3p, hsa-miR-338-3p, hsa-miR-889-3p,
hsa-miR-4743-3p, hsa-miR-4503, hsa-miR-1303, hsa-miR-6796-5p, hsa-miR-514b-5p, hsa-miR-3174, hsa-miR-4664-5p, hsa-miR-8076, hsa-miR-6836-3p, hsa-miR-4728-3p, hsa-miR-6849-3p, hsa-miR-5690, hsa-miR-3187-5p, hsa-miR-592, hsa-miR-4645-3p, hsa-miR-4738-5p, hsa-miR-4484, hsa-miR-519e-5p, hsa-miR-548e-5p, hsa-miR-520a-3p, hsa-miR-4707-3p, hsa-miR-214-3p, hsa-miR-3976, hsa-miR-769-5p, hsa-miR-454-3p,
hsa-miR-7976, hsa-miR-6885-3p, hsa-miR-612, hsa-miR-15b-5p, hsa-miR-7114-5p, hsa-miR-4725-3p, hsa-miR-6807-5p, hsa-miR-1307-3p, hsa-miR-145-5p, hsa-miR-6814-5p, hsa-miR-1224-5p, hsa-miR-5001-3p, hsa-miR-483-3p, hsa-miR-584-5p, hsa-miR-4747-5p, hsa-miR-194-5p, hsa-miR-181b-3p, hsa-miR-526b-5p, hsa-miR-520d-5p, hsa-miR-320a-3p, hsa-miR-1277-3p, hsa-miR-548ao-5p, hsa-miR-3915, hsa-miR-3684, hsa-miR-6732-3p,
hsa-miR-21-5p, hsa-miR-8070, hsa-miR-4425, hsa-miR-548aw, hsa-miR-3064-5p, hsa-miR-3934-5p, hsa-miR-5693, hsa-miR-939-3p, hsa-miR-629-3p, hsa-miR-4772-3p, hsa-miR-564, hsa-miR-5589-5p, hsa-miR-3150a-3p, hsa-miR-5197-3p, hsa-miR-373-5p, hsa-miR-136-5p, hsa-miR-1976, hsa-miR-6808-3p, hsa-miR-3617-5p, hsa-miR-342-3p, hsa-miR-551b-5p, hsa-miR-5192, hsa-miR-665, hsa-miR-7977, hsa-miR-1910-5p,
hsa-miR-4736, hsa-miR-6783-3p, hsa-miR-548h-3p, hsa-miR-5189-5p, hsa-miR-142-3p, hsa-miR-6852-5p, hsa-miR-548c-5p, hsa-miR-3675-5p, hsa-miR-6081, hsa-miR-6839-3p, hsa-miR-29a-3p, hsa-miR-5702, hsa-miR-130a-3p, hsa-miR-1233-5p, hsa-miR-550a-3p, hsa-miR-6851-5p, hsa-miR-6780a-5p, hsa-miR-4322, hsa-miR-548z, hsa-miR-374c-3p, hsa-miR-342-5p, hsa-miR-6505-5p, hsa-miR-141-3p, hsa-miR-1270, hsa-miR-877-3p,
hsa-miR-30a-5p, hsa-let-7a-3p, hsa-miR-1185-2-3p, hsa-miR-559, hsa-miR-631, hsa-miR-1250-3p, hsa-miR-433-3p, hsa-miR-432-5p, hsa-miR-10b-3p, hsa-miR-4320, hsa-miR-4738-3p, hsa-miR-18b-5p, hsa-miR-125b-5p, hsa-miR-4520-3p, hsa-miR-208b-5p, hsa-miR-6510-5p, hsa-miR-5685, hsa-miR-1290, hsa-miR-4701-3p, hsa-miR-1180-3p, hsa-miR-6763-5p, hsa-miR-7162-3p, hsa-miR-106a-5p, hsa-miR-561-5p, hsa-miR-1267,
hsa-miR-4651, hsa-miR-8056, hsa-miR-151a-5p, hsa-miR-548ap-3p, hsa-miR-1468-3p, hsa-miR-485-5p, hsa-miR-301b-3p, hsa-miR-3616-5p, hsa-miR-5787, hsa-miR-1238-5p, hsa-miR-1228-3p, hsa-miR-26a-5p, hsa-miR-503-5p, hsa-miR-744-5p, hsa-miR-7150, hsa-miR-301a-3p, hsa-miR-1304-3p, hsa-miR-541-5p, hsa-miR-603, hsa-miR-1237-3p, hsa-miR-3147, hsa-miR-130b-3p, hsa-miR-4728-5p, hsa-miR-6835-3p, hsa-miR-4638-3p,
hsa-miR-190a-3p, hsa-miR-4694-3p, hsa-miR-142-5p, hsa-miR-192-3p, hsa-miR-208a-5p, hsa-miR-604, hsa-miR-578, hsa-miR-4420, hsa-miR-200c-5p, hsa-miR-4516, hsa-miR-215-5p, hsa-miR-5094, hsa-miR-3192-5p, hsa-miR-519c-3p, hsa-miR-6513-5p, hsa-miR-3190-3p, hsa-miR-4437, hsa-miR-524-3p, hsa-miR-7108-3p, hsa-miR-6785-5p, hsa-miR-548ah-5p, hsa-miR-4670-3p, hsa-miR-361-5p, hsa-miR-6799-3p, hsa-let-7f-1-3p,
hsa-miR-2682-5p, hsa-miR-146b-3p, hsa-miR-3934-3p, hsa-miR-21-3p, hsa-miR-4684-5p, hsa-miR-148b-3p, hsa-miR-367-5p, hsa-miR-4487, hsa-miR-6741-5p, hsa-miR-656-3p, hsa-miR-1909-3p, hsa-miR-23a-3p, hsa-miR-613, hsa-miR-335-5p, hsa-miR-548ay-3p, hsa-miR-1226-3p, hsa-miR-4635, hsa-miR-4275, hsa-miR-3117-5p, hsa-miR-4689, hsa-miR-6745, hsa-miR-5699-3p, hsa-miR-4716-3p, hsa-miR-643, hsa-miR-6779-5p,
hsa-miR-548b-5p, hsa-miR-760, hsa-miR-6878-5p, hsa-miR-5694, hsa-miR-675-5p, hsa-miR-6864-3p, hsa-miR-369-5p, hsa-miR-627-3p, hsa-miR-373-3p, hsa-miR-6124, hsa-miR-302f, hsa-miR-4672, hsa-miR-548at-3p, hsa-miR-6832-3p, hsa-miR-3928-3p, hsa-miR-144-5p, hsa-miR-4262, hsa-miR-4289, hsa-miR-320d, hsa-miR-34a-5p, hsa-miR-8052, hsa-miR-6088, hsa-miR-513b-5p, hsa-miR-4722-3p, hsa-miR-6780b-5p,
hsa-miR-6769a-5p, hsa-miR-96-5p, hsa-miR-25-5p, hsa-miR-510-3p, hsa-miR-548f-3p, hsa-miR-6730-5p, hsa-miR-6856-3p, hsa-miR-2392, hsa-miR-6073, hsa-miR-4325, hsa-miR-219b-3p, hsa-miR-6757-3p, hsa-miR-580-5p, hsa-miR-6812-5p, hsa-miR-3688-3p, hsa-miR-1207-5p, hsa-miR-664a-5p, hsa-miR-95-3p, hsa-miR-1827, hsa-miR-96-3p, hsa-miR-151b, hsa-miR-4725-5p, hsa-miR-30c-1-3p, hsa-miR-6749-3p, hsa-miR-550a-5p,
hsa-miR-6128, hsa-miR-5705, hsa-miR-6737-5p, hsa-miR-92a-3p, hsa-miR-5089-5p, hsa-miR-211-5p, hsa-miR-4279, hsa-miR-155-3p, hsa-miR-1283, hsa-miR-520c-3p, hsa-miR-3675-3p, hsa-miR-6868-3p, hsa-miR-4699-5p, hsa-miR-765, hsa-miR-5703, hsa-miR-93-3p, hsa-miR-6888-5p, hsa-miR-4261, hsa-miR-372-3p, hsa-miR-6794-5p, hsa-miR-652-5p, hsa-miR-4433a-3p, hsa-miR-548t-3p, hsa-miR-4477b, hsa-miR-548as-3p,
hsa-miR-3606-5p, hsa-miR-8060, hsa-miR-5704, hsa-miR-6797-3p, hsa-miR-6740-5p, hsa-miR-4770, hsa-miR-6887-3p, hsa-miR-188-5p, hsa-miR-146b-5p, hsa-miR-3163, hsa-miR-1293, hsa-miR-599, hsa-miR-4434, hsa-miR-149-3p, hsa-miR-34c-3p, hsa-miR-593-5p, hsa-miR-6511a-3p, hsa-miR-3679-5p, hsa-miR-410-3p, hsa-miR-197-3p, hsa-miR-942-3p, hsa-miR-4717-5p, hsa-miR-7703, hsa-miR-4694-5p, hsa-miR-3691-3p,
hsa-miR-520g-3p, hsa-miR-548ap-5p, hsa-miR-5190, hsa-miR-7154-5p, hsa-miR-369-3p, hsa-miR-148a-3p, hsa-miR-15a-3p, hsa-miR-192-5p, hsa-miR-484, hsa-miR-4803, hsa-miR-27a-3p, hsa-miR-194-3p, hsa-miR-183-5p, hsa-miR-4468, hsa-miR-8059, hsa-miR-324-3p, hsa-miR-7160-5p, hsa-miR-30d-5p, hsa-miR-3681-3p, hsa-miR-4752, hsa-miR-2117, hsa-miR-6880-5p, hsa-miR-5006-3p, hsa-miR-4652-5p, hsa-let-7b-5p,
hsa-miR-98-5p, hsa-miR-4446-5p, hsa-miR-6516-5p, hsa-miR-4494, hsa-miR-758-3p, hsa-miR-6721-5p, hsa-miR-101-3p, hsa-miR-4802-3p, hsa-miR-4720-3p, hsa-miR-520b-3p, hsa-miR-24-3p, hsa-miR-6756-5p, hsa-miR-3922-5p, hsa-miR-4450, hsa-miR-4653-3p, hsa-miR-5696, hsa-miR-922, hsa-miR-4436b-3p, hsa-miR-6738-5p, hsa-miR-549a-3p, hsa-miR-374a-5p, hsa-miR-196a-5p, hsa-let-7e-5p, hsa-miR-548x-3p, hsa-miR-328-3p,
hsa-miR-331-3p, hsa-miR-3180-5p, hsa-miR-6860, hsa-miR-377-3p, hsa-miR-30e-3p, hsa-miR-570-3p, hsa-miR-181b-5p, hsa-miR-4531, hsa-miR-2113, hsa-miR-372-5p, hsa-miR-6857-5p, hsa-miR-320c, hsa-miR-339-5p, hsa-miR-450a-5p, hsa-miR-657, hsa-miR-7847-3p, hsa-miR-3122, hsa-miR-4466, hsa-miR-19a-3p, hsa-miR-203a-3p, hsa-miR-5100, hsa-miR-548ax, hsa-miR-4422, hsa-miR-4753-3p, hsa-miR-4438,
hsa-miR-4652-3p, hsa-miR-153-5p, hsa-miR-31-5p, hsa-miR-10a-5p, hsa-miR-548ae-3p, hsa-miR-630, hsa-miR-4654, hsa-miR-548w, hsa-miR-25-3p, hsa-miR-616-5p, hsa-miR-5580-5p, hsa-miR-6858-5p, hsa-miR-548ar-3p, hsa-miR-6506-5p, hsa-miR-548ar-5p, hsa-miR-1-3p, hsa-miR-1343-3p, hsa-miR-5571-3p, hsa-miR-147a, hsa-miR-517b-3p, hsa-miR-8079, hsa-miR-581, hsa-miR-6746-5p, hsa-miR-6863, hsa-miR-454-5p,
hsa-miR-30b-3p, hsa-miR-6819-5p, hsa-miR-4506, hsa-miR-4799-5p, hsa-miR-4638-5p, hsa-miR-6799-5p, hsa-miR-548j-3p, hsa-miR-212-5p, hsa-miR-183-3p, hsa-miR-425-5p, hsa-miR-661, hsa-miR-6499-3p, hsa-miR-1262, hsa-miR-3160-3p, hsa-miR-134-3p, hsa-miR-18b-3p, hsa-let-7a-5p, hsa-miR-5680, hsa-miR-181a-5p, hsa-miR-3975, hsa-miR-4291, hsa-miR-505-3p, hsa-miR-548g-5p, hsa-miR-4789-5p, hsa-miR-548ay-5p,
hsa-miR-7851-3p, hsa-miR-511-5p, hsa-miR-138-5p, hsa-miR-3685, hsa-miR-595, hsa-miR-940, hsa-miR-3913-5p, hsa-miR-607, hsa-miR-3940-5p, hsa-miR-548as-5p, hsa-miR-4719, hsa-miR-3926, hsa-let-7f-2-3p, hsa-miR-455-3p, hsa-miR-5088-3p, hsa-miR-34a-3p, hsa-miR-6787-3p, hsa-miR-193b-3p, hsa-miR-6818-5p, hsa-miR-203b-3p, hsa-miR-3154, hsa-miR-548ak, hsa-miR-6514-3p, hsa-miR-204-5p, hsa-miR-4312,
hsa-miR-340-5p, hsa-miR-4775, hsa-miR-6759-5p, hsa-miR-520e-3p, hsa-miR-548aq-5p, hsa-miR-2110, hsa-miR-548bb-3p, hsa-miR-4650-3p, hsa-miR-143-5p, hsa-miR-891b, hsa-miR-4430, hsa-miR-4650-5p, hsa-miR-671-3p, hsa-miR-200a-3p, hsa-miR-6742-3p, hsa-miR-379-5p, hsa-miR-548au-5p, hsa-miR-6778-5p, hsa-miR-5571-5p, hsa-miR-647, hsa-miR-9-5p, hsa-miR-140-3p, hsa-miR-6776-3p, hsa-miR-542-3p, hsa-miR-4295,
hsa-miR-653-3p, hsa-miR-3942-3p, hsa-miR-579-3p, hsa-miR-302d-3p, hsa-miR-145-3p, hsa-miR-4768-5p, hsa-miR-3689d, hsa-miR-877-5p, hsa-miR-4668-3p, hsa-miR-515-5p, hsa-miR-16-5p, hsa-miR-539-3p, hsa-miR-3179, hsa-miR-4763-3p, hsa-miR-577, hsa-miR-561-3p, hsa-miR-658, hsa-miR-1185-5p, hsa-miR-761, hsa-miR-4505, hsa-miR-92a-2-5p, hsa-miR-4768-3p, hsa-miR-3668, hsa-miR-1245a, hsa-miR-890,
hsa-miR-423-3p, hsa-miR-4259, hsa-miR-548y, hsa-miR-5683, hsa-miR-548at-5p, hsa-miR-3159, hsa-miR-4504, hsa-miR-548a-5p, hsa-miR-302c-3p
